# type 1 diabetes mellitus 2

Organism: Homo sapiens
Source: GenCC gene-disease validity submissions

Genes (1):
- INS (insulin): strong (autosomal dominant, Genomics England PanelApp); strong (autosomal dominant, PanelApp Australia) PMID:18162506

Identifier: MONDO:0007454
